Organism: Homo sapiens
Source: MSigDB 2026.2.Hs, GO biological process

Members (7):
- ASTL (astacin like metalloendopeptidase)
- ZP1 (zona pellucida glycoprotein 1)
- PLAT (plasminogen activator, tissue type)
- MYH9 (myosin heavy chain 9)
- ZP4 (zona pellucida glycoprotein 4)
- NLRP5 (NLR family pyrin domain containing 5)
- ZP2 (zona pellucida glycoprotein 2)

Gene set: GOBP_NEGATIVE_REGULATION_OF_FERTILIZATION
negative regulation of fertilization
Exact source: GO:0060467
